# tyrosinemia type II

Organism: Mus musculus
Source: Alliance of Genome Resources disease annotations
Evidence codes: IEA electronic annotation

A tyrosinemia that has material basis in deficiency of hepatic tyrosine aminotransferase located in the liver and is characterized by keratitis, painful palmoplantar hyperkeratosis, mental retardation, and elevated serum tyrosine levels.

Associated genes (1):
- Tat (tyrosine aminotransferase): implicated via orthology, IEA based on TAT (Hsa)

Identifier: DOID:0050725
Synonyms: hereditary tyrosinemia type II; oculocutaneous tyrosinemia; Richner-Hanhart syndrome; Richner-Hanhart syndromes; Richner-Hanhart syndrome, tyrosinosis, oculocutaneous type; type 2 tyrosinemia
Parent terms: is a skin disease; is a liver disease; is a tyrosinemia
